Organism: Homo sapiens
Source: Enrichr library Rummagene kinases
Set type: gene sets mined from supplementary tables of open-access papers
Resource: https://rummagene.com/

Genes (69):
AEN, AURKB, BATF, BCL2A1, BCL3, BLM, BRCA2, BRIP1, BUB1, BUB1B, CCNB1, CD44, CD74, CDC45, CDC6, CDK1, CDK2, CDKN1A, CENPF, CHEK2, CLSPN, CRIP1, DTL, DYRK3, E2F1,
E2F7, E2F8, ELL3, EME1, EPHA2, FANCD2, FBXO4, FOXM1, GADD45A, GINS1, GINS2, GINS4, GTSE1, HIC1, HIPK2, HMOX1, MAD2L1, MAEL, MCM2, MUC1, NDC80, PCNA, PIK3R1, PLA2R1, PLK1,
PLK3, PYCARD, RAD51, RPS6KA6, SFN, SFRP2, SIRT1, SMYD2, SNAI1, SNAI2, SOX4, SP100, TNFRSF1A, TP63, TP73, TRIP13, TTK, TWIST1, ZWILCH

Gene list: PMC9515386-NIHMS1828337-supplement-Table S4.xlsx-DNA Damage Response genes-DDR Genes DDR1
Study: PMC9515386
